# KALRN (kalirin RhoGEF kinase)

Organism: Homo sapiens
Source: KEA3, mentha library
Content: binding partners from mentha

Interacting proteins (19):
ATXN7, CACNA1A, CDC5L, COIL, DICER1, DISC1, DTNBP1, ENO3, FASLG, GFI1B, GNB1, HDAC6, LNX1, MYC, NDEL1, PAM, RAC1, SNCAIP, SPTAN1
